# increased grooming behavior

Organism: Mus musculus
Source: Mouse Genome Informatics, Mammalian Phenotype annotations of single-gene genotypes

increased amount of time spent cleaning and/or keeping outward appearance tidy (self, mate or offspring)

Genes whose perturbation gives this phenotype (78):
- Elp2 (elongator acetyltransferase complex subunit 2): Elp2<em2Bjw>/Elp2<em2Bjw> PMID:33976153; Elp2<em2Bjw>/Elp2<em3Bjw> PMID:33976153
- Hprt1 (hypoxanthine phosphoribosyltransferase 1): Hprt1<b-m3>/Y PMID:1528024
- Dlgap3 (DLG associated protein 3): Dlgap3<tm1Gfng>/Dlgap3<tm1Gfng> PMID:17713528
- Nrxn1 (neurexin I): Nrxn1<tm1Sud>/Nrxn1<tm1Sud> PMID:19822762
- Zfp462 (zinc finger protein 462): Zfp462<Tn(pb-Act-RFP)1.090115023-HRAZhu>/Zfp462<+> PMID:27621227
- Scn1a (sodium channel, voltage-gated, type I, alpha): Scn1a<tm1Wac>/Scn1a<+> PMID:22914087
- Crebbp (CREB binding protein): Crebbp<tm2Pkb>/Crebbp<tm2Pkb> PMID:26730956
- Plppr5 (phospholipid phosphatase related 5): Plppr5<em2Gpt>/Plppr5<em2Gpt> PMID:33692754
- Htt (huntingtin): Htt<tm1Mfc>/Htt<tm1Mfc> PMID:17239451
- Nos1 (nitric oxide synthase 1, neuronal): Nos1<tm1Plh>/Nos1<tm1Plh> PMID:15158692
- Discn (DNA damage-induced stem cell specific noncoding RNA): Discn<em1Zhgp>/Discn<em1Zhgp> PMID:34552092
- Foxo6 (forkhead box O6): Foxo6<tm1Abru>/Foxo6<tm1Abru> PMID:23222102
- Itpr3 (inositol 1,4,5-triphosphate receptor 3): Itpr3<tf>/Itpr3<tf> PMID:17559418
- Syn2 (synapsin II): Syn2<tm1Pggd>/Syn2<tm1Pggd> PMID:23280234
- Gprasp2 (G protein-coupled receptor associated sorting protein 2): Gprasp2<tm1.1Jpe>/Y PMID:30926797
- Cntnap4 (contactin associated protein-like 4): Cntnap4<tm1Pele>/Cntnap4<+> PMID:24870235; Cntnap4<tm1Pele>/Cntnap4<tm1Pele> PMID:24870235
- Elp1 (elongator complex protein 1): Elp1<tm1.2Id>/Elp1<tm1.2Id> PMID:22922231; Elp1<tm1.1Id>/Elp1<tm1.2Id> PMID:22922231
- Neurod2 (neurogenic differentiation 2): Neurod2<tm1Tap>/Neurod2<+> PMID:11356028
- Pogz (pogo transposable element with ZNF domain): Pogz<em1Tnkw>/Pogz<+> PMID:32103003
- Lrrk2 (leucine-rich repeat kinase 2): Lrrk2<tm1Tmd>/Lrrk2<tm1Tmd> PMID:20016100
- Shank3 (SH3 and multiple ankyrin repeat domains 3): Shank3<tm2Gfng>/Shank3<tm2Gfng> PMID:21423165; Shank3<tm1Yhj>/Shank3<tm1Yhj> PMID:21558424; Shank3<tm1.1Pfw>/Shank3<tm1.1Pfw> PMID:24259569; 11 more
- Pcdha: Pcdha<tm5.1Tyag>/Pcdha<tm5.1Tyag> PMID:19625505; Pcdha<tm3Tyag>/Pcdha<tm3Tyag> PMID:19625505
- Chd8 (chromodomain helicase DNA binding protein 8): Chd8<tm1.1Csbd>/Chd8<+> PMID:30104731
- Slc6a5 (solute carrier family 6 (neurotransmitter transporter, glycine), member 5): Slc6a5<m1J>/Slc6a5<+> PMID:22272310
- Cyp19a1 (cytochrome P450, family 19, subfamily a, polypeptide 1): Cyp19a1<tm1Esi>/Cyp19a1<tm1Esi> PMID:16566897
- Htr2c (5-hydroxytryptamine (serotonin) receptor 2C): Htr2c<tm1Jul>/Y PMID:7700379
- Dlgap1 (DLG associated protein 1): Dlgap1<tm1Grnt>/Dlgap1<+> PMID:29396406
- Dlg4 (discs large MAGUK scaffold protein 4): Dlg4<tm2.1Grnt>/Dlg4<tm2.1Grnt> PMID:20952458
- Nat8l (N-acetyltransferase 8-like): Nat8l<tm1Atni>/Nat8l<tm1Atni> PMID:22940080
- Slitrk5 (SLIT and NTRK-like family, member 5): Slitrk5<tm2Vlcg>/Slitrk5<tm2Vlcg> PMID:20418887; Slitrk5<tm2Vlcg>/Slitrk5<+> PMID:20418887
- Arhgap44 (Rho GTPase activating protein 44): Arhgap44<Gt(RRZ340)Byg>/Arhgap44<Gt(RRZ340)Byg> PMID:26969129
- Adnp (activity-dependent neuroprotective protein): Adnp<em1Goz>/Adnp<+> PMID:34865853
- H2-K1 (histocompatibility 2, K1, K region): H2-K<bm1>/H2-K<bm1> PMID:10386391
- Pak2 (p21 (RAC1) activated kinase 2): Pak2<Gt(OST104058)Lex>/Pak2<+> PMID:30134165
- Ank2 (ankyrin 2, brain): Ank2<em1Bnt>/Ank2<em1Bnt> PMID:31285321
- Prex1 (phosphatidylinositol-3,4,5-trisphosphate-dependent Rac exchange factor 1): Prex1<tm1Hcew>/Prex1<tm1Hcew> PMID:26621702
- L1cam (L1 cell adhesion molecule): L1cam<tm1(tTA)Msch>/L1cam<+> PMID:26079769
- Nbea (neurobeachin): Nbea<Tg(GH1)240BNec>/Nbea<+> PMID:23153818
- Gtf2ird1 (general transcription factor II I repeat domain-containing 1): Gtf2ird1<Tg(Alb1-Myc)166.8Sst>/Gtf2ird1<Tg(Alb1-Myc)166.8Sst> PMID:22652393
- Arid1b (AT-rich interaction domain 1B): Arid1b<em1Hzhu>/Arid1b<+> PMID:28695822
- Nexmif (neurite extension and migration factor): Nexmif<tm1(KOMP)Wtsi>/Y PMID:31704787
- En2 (engrailed 2): En2<tm1Alj>/En2<tm1Alj> PMID:16935268
- Grin1 (glutamate receptor, ionotropic, NMDA1 (zeta 1)): Grin1<tm1Bhk>/Grin1<tm1Bhk> PMID:22726567
- Hoxb8 (homeobox B8): Hoxb8<tm1Mrc>/Hoxb8<tm1Mrc> PMID:11779477; Hoxb8<tm1.1Mrc>/Hoxb8<tm1.1Mrc> PMID:11779477; Hoxb8<tm1.1Mrc>/Hoxb8<tm1.1Mrc> PMID:20510925
- Qki (quaking, KH domain containing RNA binding): Qki<qk-v>/Qki<qk-v> PMID:5955164
- Mbd5 (methyl-CpG binding domain protein 5): Mbd5<Gt(Ayu21-B205)Imeg>/Mbd5<+> PMID:25001218
- Shank2 (SH3 and multiple ankyrin repeat domains 2): Shank2<tm1.1Tmb>/Shank2<tm1.1Tmb> PMID:22699619; Shank2<tm1Mgle>/Shank2<tm1Mgle> PMID:22699620
- Grn (granulin): Grn<tm2.1Far>/Grn<tm2.1Far> PMID:29511098
- Hdac4 (histone deacetylase 4): Hdac4<em1Hcu>/Hdac4<+> PMID:27884425; Hdac4<em1Hcu>/Hdac4<em1Hcu> PMID:32153359
- Tbr1 (T-box brain transcription factor 1): Tbr1<tm1.1Csbd>/Tbr1<+> PMID:31680851
- Kif3b (kinesin family member 3B): Kif3b<tm1Noh>/Kif3b<+> PMID:31746486
- Eid1 (EP300 interacting inhibitor of differentiation 1): Eid1<em1Gpt>/Eid1<em1Gpt> PMID:30926163
- Gigyf1 (GRB10 interacting GYF protein 1): Gigyf1<em1.1Xio>/Gigyf1<+> PMID:36924980
- Csmd3 (CUB and Sushi multiple domains 3): Csmd3<em1Yawa>/Csmd3<em1Yawa> PMID:35245678
- Cntnap2 (contactin associated protein-like 2): Cntnap2<tm1Pele>/Cntnap2<tm1Pele> PMID:21962519
- Tcf4 (transcription factor 4): Tcf4<tm1Zhu>/Tcf4<+> PMID:27568567
- Prrt2 (proline-rich transmembrane protein 2): Prrt2<tm1a(KOMP)Wtsi>/Prrt2<tm1a(KOMP)Wtsi> PMID:28007585
- Hmga2 (high mobility group AT-hook 2): Hmga2<em1Sson>/Hmga2<em1Sson> PMID:34878116
- Taok1 (TAO kinase 1): Taok1<em1Bcgen>/Taok1<+> PMID:37656623
- Eif4ebp2 (eukaryotic translation initiation factor 4E binding protein 2): Eif4ebp2<tm1Klan>/Eif4ebp2<tm1Klan> PMID:23172145
- Slc6a8 (solute carrier family 6 (neurotransmitter transporter, creatine), member 8): Slc6a8<tm1.2Lbar>/Y PMID:27466184
- Vrk3 (vaccinia related kinase 3): Vrk3<Gt(YTA189)Byg>/Vrk3<Gt(YTA189)Byg> PMID:28899869
- Atp2b1 (ATPase, Ca++ transporting, plasma membrane 1): Atp2b1<Tg(Thy1-CHMP2B*)1Rene>/Atp2b1<Tg(Thy1-CHMP2B*)1Rene> PMID:27329763
- Mir592 (microRNA 592): Mir592<em1Jzhan>/Mir592<em1Jzhan> PMID:35365601
- Kmt2d (lysine (K)-specific methyltransferase 2D): Kmt2d<bapa>/Kmt2d<bapa> PMID:30891914
- Arhgap32 (Rho GTPase activating protein 32): Arhgap32<tm1Taki>/Arhgap32<tm1Taki> PMID:26979507
- Frmd5 (FERM domain containing 5): Frmd5<em#Yuw>/Frmd5<em#Yuw> PMID:38228891
- Mecp2 (methyl CpG binding protein 2): Mecp2<tm1.1Dhy>/Y PMID:24352790
- Elfn2 (leucine rich repeat and fibronectin type III, extracellular 2): Elfn2<tm1(KOMP)Vlcg>/Elfn2<tm1(KOMP)Vlcg> PMID:31485013
- Tafa3 (TAFA chemokine like family member 3): Tafa3<em1Hssh>/Tafa3<em1Hssh> PMID:29184127; Tafa3<em1Hssh>/Tafa3<+> PMID:29184127
- Bex3 (brain expressed X-linked 3): Bex3<em1Jjcar>/Bex3<em1Jjcar> PMID:33100228; Bex3<em2Jjcar>/Bex3<em2Jjcar> PMID:33100228
- Fmr1 (fragile X messenger ribonucleoprotein 1): Fmr1<tm1Cgr>/Y PMID:21364941
- Pianp (PILR alpha associated neural protein): Pianp<tm1d(KOMP)Wtsi>/Pianp<tm1d(KOMP)Wtsi> PMID:31511635
- Tnf (tumor necrosis factor): Tnf<tm1Sek>/Tnf<tm1Sek> PMID:11063830
- Drgx (dorsal root ganglia homeobox): Drgx<tm1And>/Drgx<tm1And> PMID:11498051
- Slc9a9 (solute carrier family 9 (sodium/hydrogen exchanger), member 9): Slc9a9<tm1.1Yzj>/Slc9a9<tm1.1Yzj> PMID:26755066
- Jakmip1 (janus kinase and microtubule interacting protein 1): Jakmip1<tm1(KOMP)Vlcg>/Jakmip1<tm1(KOMP)Vlcg> PMID:26627310
- Atp1a2 (ATPase, Na+/K+ transporting, alpha 2 polypeptide): Atp1a2<tm1.1Tmklh>/Atp1a2<+> PMID:26911348

Identifier: MP:0001441
Synonyms: increased grooming behaviour
Parent terms: is a abnormal grooming behavior
